mannosylglycerate biosynthetic process
Escherichia coli K-12, Gene Ontology annotations

The chemical reactions and pathways resulting in the formation of mannosylglycerate, a very common compatible solute in thermophilic and hyperthermophilic organisms.

Identifier: GO:0051479
Synonyms: mannosylglycerate anabolism; mannosylglycerate biosynthesis; mannosylglycerate formation; mannosylglycerate synthesis
Parent terms: is a carbohydrate biosynthetic process; is a glycoside biosynthetic process; is a carboxylic acid biosynthetic process; is a mannosylglycerate metabolic process
Aspect: biological process
Evidence codes: IEA electronic annotation

Genes annotated directly (1):
- yedP (putative mannosyl-3-phosphoglycerate phosphatase): involved in, IEA
